# LEU3 (leucine-responsive transcriptional regulator LEU3)

Organism: Saccharomyces cerevisiae
Source: TFLink, small- and large-scale evidence

Targets (541):
AQY1, DML1, MET28, TRP2, ADR1, CCW12, MRPL11, STE3, MAC1, PAU12, PSH1, SER33, IMD2, RPL7A, RPS7B, PAU5, CDC60, NTH1, ARG1, SED1, SUL2, NFS1, CAR2, SER1, TOS4,
HSF1, TRP3, HER1, QDR2, MET4, HPF1, OSH7, RRP40, ATH1, HOM3, ERG4, ICS2, WHI2, SET5, PET9, FPR1, DOT6, MET5, DIE2, HVG1, PCL6, ODC2, GPP1, MHP1, SNA2,
SGO1, AFT1, TEC1, BCK1, ECM4, PCC1, MTH1, PMA2, GPR1, HAS1, FSH3, COT1, MGR2, SIM1, THR1, BNA4, RPL12A, KIN1, PDC6, CDA1, BNA1, ARO9, UGA4, FIT2, RPS11B,
INO2, ADD37, DUR3, SFL1, ROM2, NIF3, RRP6, PEX34, SEN15, RPS1B, AFI1, MDM31, ILV3, AVO1, SPS18, RPL36A, RPL7B, ARG4, PDH1, CIT3, OAC1, YJU2, GDH1, PFK1, ARG8,
CUS1, ISN1, ILV2, ILV6, MET18, CPA2, FMP41, YIA6, MRX12, TAH11, SDP1, GPT2, ENT5, RHO5, ARO1, ORM2, BNA5, HOR7, TUB1, ZWF1, TEF4, YTM1, NPP2, CYR1, HST4,
SAS4, GAC1, PGM2, RPS8A, HIS5, ICL2, FBP1, SAM4, YUR1, ARO8, CWC27, VMA16, MET14, IZH4, VPS15, SLN1, LEU2, SAC7, DIP5, IES5, GDH3, EDS1, ARO3, GDB1, SAM37,
SHU1, ALD2, BAT1, NRG1, RMD6, TRP5, MET6, VTC1, IES1, PRO2, ALD5, ZAP1, ARR2, FYV6, CAM1, NPR3, ARG80, YAP5, PRY1, BIO2, RPL13A, ATG33, PET18, SIL1, MTL1,
RPB9, MAE1, DAL1, HMX1, SAM3, GCD10, CRF1, PKH2, TOR1, RPP2B, GCV2, PER1, SCW4, PIN4, DAL81, ESL2, HXT8, DON1, LRG1, AIM34, PNS1, DAL7, QCR6, INH1, GAT1,
RRM3, DAL3, FOL2, AXL1, MSC6, MET17, YFH7, CAF4, GAS2, AGC1, UGA3, ARG2, TAP42, PDR12, ECM32, VHS2, MUM3, DIN7, TAF6, PLC1, ASN2, MET8, ARR3, BAP2, IRA2,
PHO80, THI4, HIS1, CTT1, RFM1, LYS21, RPL16B, UBX4, HUR1, SPE1, MAK32, QCR10, HIS2, ADE3, COX7, RPS1A, FYV5, BNI1, PRP31, SIS2, RAX2, THI3, APC1, RPP1A, MCM3,
DIF1, CDC55, GSY2, HOT1, MKK1, URA1, PDR16, RML2, PRO1, IZH3, EAF7, PDR1, RHO3, APM3, POL1, ORT1, PAN5, QCR9, HNT2, SSK22, DDR48, STR3, GRX6, RPL6B, ARP6,
BDH2, SSK2, PMP2, ARO10, DSK2, EUC1, AGA2, MET22, BIO3, SAR1, RBA50, GCR1, LPX1, BEM2, ELF1, RIM1, SPO75, SPA2, AIP1, THR4, RSF2, DDR2, RPS4A, MGA1, MRM1,
REE1, LYS1, RTS2, ROX1, MTQ1, ECL1, SKS1, TAT1, DCC1, MIX17, ADH2, SPE2, PHO23, COX8, PTR2, RIX7, TDA1, MET16, ROM1, SIP5, BXI1, PHM6, MET3, SWM2, KRS1,
TPO1, RPL41A, RPL18B, UGA1, GCN4, FRD1, MET13, LEU1, UME6, SSN3, NGG1, BGL2, CTR2, MET1, IRA1, LEU3, YBT1, SUT1, FRS2, LEU4, APE2, SSC1, MXR1, CYC1, EXO5,
MET32, THO1, HTZ1, RAD54, GIS1, GNA1, SLX8, BEM4, RPL11B, GLC3, DMA2, BAP3, CUP1-2, PCL7, THI20, SOK1, WBP1, PTK1, GSY1, SFH1, TRP4, AIM11, WSC3, RPS26B, ARI1,
MET10, RPA14, RMI1, AAD3, FRT1, PEA2, MOT3, HIR2, MCM1, GLY1, CNA1, AHA1, BAT2, BUD32, SSS1, AGA1, AFG3, HMO1, HIS7, ZRT1, RPL42A, UFE1, BRF1, LAT1, UBC4,
STU1, SDT1, SMC5, REC102, HSP12, ATG41, VBA2, DOM34, IMA5, URA2, LNP1, ARG5, MSN2, ALB1, CBP1, ADE8, ARP2, ECM1, ISU2, NMA1, ACS2, DIC1, WSC4, UGA2, SPL2,
ORC3, RPL20B, PRR1, IES6, SMC1, LYS5, CRG1, SCT1, GID8, DAL2, ARO4, SHM2, CUP9, ATP19, RCM1, RIB3, MLH2, RPA34, ASN1, MSS1, LYS20, MDJ1, AIM25, ICT1, VOA1,
GPG1, AFR1, GAP1, ERG26, HOM2, ARG7, RPI1, STR2, STE50, PMA1, RPS21B, IDP1, NPT1, GIS4, CDC31, CSL4, CUP1-1, BRO1, GPH1, RAD24, SSK1, IMD1, RPP2A, BIR1, TMA19,
PEX1, VMA7, MNN10, SUR7, YAH1, MHT1, OPY2, OYE2, SRP40, SMP1, YCK1, SMX2, MRPL24, GAT2, RPS0B, THI2, RAD59, MEP2, TSL1, TY1B-DR6, SCS2, ARE1, GIC2, PDC5, RPB8,
GDS1, HFD1, AVT3, ADH6, BOI2, RIM101, NDJ1, ECM30, UBP7, MPS2, SWI1, MDG1, DRE2, PAC1, FSF1, YSA1, HIS4, VMA4, YEH1, HIS3, FMP52, RIB5, TOP1, GRX7, RPL15A,
OPY1, BUD22, GCV1, TYW3, YCF1, GLG1, DFR1, THI21, CAR1, FET3, EFM4, DST1, NRT1, TY2B-OR2, ILV5, RPS14A
